WP_COVID_19_ADVERSE_OUTCOME_PATHWAY
Homo sapiens, MSigDB 2026.2.Hs, WikiPathways

COVID 19 adverse outcome pathway

Exact source: WP4891

Members (15):
ACE2, AGT, CCL2, CCL3, CSF3, CXCL10, CXCL8, IL10, IL1B, IL2, IL2RA, IL6, IL7, TMPRSS2, TNF
